microRNA set: mir-1179
Organism: Homo sapiens
Source: miEAA, miRBase Family precursor

microRNAs (1):
- hsa-mir-1179
